Organism: Arabidopsis thaliana
Source: Plant Cistrome DAP-seq (O'Malley et al. 2016)
Assay: DAP-seq on native, methylated leaf genomic DNA
Peaks: 4992
Target rule: peak summit from 1,000 bp upstream to 200 bp downstream of the gene start

Genes with a peak near their start (1606):
AT1G61090, STOMAGEN, AT5G65005, TLL1, AT3G62735, AT1G69470, AT1G52810, AT4G28150, AT5G64735, AT5G55460, HHP4, MGE1, AT4G32765, AT3G50430, BGAL8, JMJ18, SDG29, AT2G35945, AT3G55780, OSH1, AT3G60690, AT2G19410, AT5G27860, NUDT2, MCA2,
NRPB1, VAMP725, AT5G57340, AT3G17261, NRPB8B, MSL5, AGL8, GSR2, AT4G17360, AT1G13380, MIR162a, AT4G14200, AT4G16670, AT1G44120, AT1G14260, emb1187, AT3G57620, NRT2.3, GH9A1, AGL21, MYB72, AT2G20940, BIGYIN, AT3G18950, AT5G55690,
GAF1, AT5G47180, AT5G61670, AT5G03837, CPD, AT4G14805, AT1G08315, OTP81, AT5G15802, AT1G28375, SKdZeta, ARI1, FRS10, AT5G48320, AT4G31875, AT5G02050, CLE40, ARFA1E, ZIP7, SCE1, AGC1.5, AT3G11420, AT2G46493, AT1G28570, UMAMIT40,
XTH14, AT4G02940, iqd33, SEN2, AT5G03285, AT3G28710, AT5G10946, AT2G37310, AT3G28715, AT2G43890, FLA12, RAD4, AT4G19770, AT2G41710, SERAT1;1, CYP716A1, AT2G25130, AT4G13110, MNP, RABA1g, SYN1, CLE26, AT5G56880, NCED3, CHX15,
BLH2, EMB3103, AT3G15460, PEX19-2, AT4G30650, AT4G39235, GDAP1, MYB53, AT2G19310, RR16, AT1G34770, GDH1, HSF1, AT5G38212, AT4G19860, AT5G59390, ATTRX4, AT5G59050, AUF1, PCK2, MYB15, AT4G01870, TOC132, AT3G48080, MAPKKK5,
EPR1, AT1G28020, AT5G08270, AT1G76010, MYB121, ETC1, AT5G04350, DLAH, AT3G01830, AT4G12290, AT5G63080, AT3G11460, AT3G57800, AT3G27900, AT1G75530, AT2G47210, AT2G14460, AT2G16630, AT3G23633, AT2G31140, AT2G16594, AT4G32295, AT2G46230, AT5G06480, ABR1,
AT3G61571, AT1G62950, AT1G01450, AT5G01030, EID1, AT1G52220, WIH1, MIR156d, AT3G07720, AAT, AT1G57570, SAUR36, AT2G41550, UVR3, CRF6, AT1G33470, AT1G71290, AT4G38100, AT2G20920, SPPL4, ROPGEF1, UGT76E1, AT1G16350, ASPG1, AT2G38500,
AT1G77932, AT3G12590, GPX8, AT3G44428, AT4G33810, SYN2, AT4G17760, HHP2, AT2G42560, AT4G34550, AT3G61825, WRKY24, AT5G48770, AT1G68220, AAS, AT5G53490, ELI3-2, AT5G63085, PA200, ROPGEF8, AT4G32990, AT5G06280, GA2OX7, AT1G11920, AT4G31860,
SR1, MAF4, AT2G45161, AK-LYS1, AT2G35460, AT1G74360, C2, AT3G09310, AT4G25800, AT5G39570, HOS3-1, AT1G68526, AT5G43870, YUC10, AT1G17545, PLIM2b, DABB1, CYP78A5, ENOC, AT3G49400, AT5G26090, AT1G52825, AT1G12130, AT4G13500, AT1G28600,
AT3G60420, CYP707A2, AT4G31680, AT4G29310, TT2, DMP2, AT3G48510, G6PD6, AT2G14690, 5PTASE13, AT4G27900, SVL5, AT3G60320, AT1G30475, LACS1, AT3G48380, AT1G56500, AT2G43780, AT4G20920, AT2G16660, HAM1, AT1G78040, AT1G28030, AT5G27920, AT5G20740,
AT1G76960, AT1G62500, TGH, AT5G06750, AT4G40040, AT5G39560, MYB2, LPP2, PCB2, AT4G04985, AT4G15700, AT3G56880, AT3G56020, AT3G10986, AT3G10060, AT2G07687, AT1G78172, AT2G44300, MAC3A, MEE27, AT4G05095, AT1G70985, AT3G27680, IPT8, MAN7,
CLE6, AT1G55625, CRK29, AT1G59453, AT3G22250, WAKL2, LEW3, AT4G25300, AT3G25210, AT5G56370, AT3G41979, AT3G49950, RAPTOR2, HB2, GER2, AT4G04690, NAC090, AT4G02820, AT5G37840, P1R3, AT3G28770, AT1G72410, GIP1, AT5G08565, GILP,
Tic20-II, TIC55-II, AT2G03410, RAB18, AT3G12835, PAR1, STL2P, AT3G04200, AT2G20480, ZIP5, AT4G38225, AT3G05725, AT5G52990, AT3G03670, LECRKA4.1, FAR5, AT3G03290, TDX, HESO1, GPX1, AT5G66820, AT1G06135, HB24, AT2G29620, AT4G32970,
AT2G37030, AT2G20110, PFD5, AT2G35733, AT3G04980, MIR159a, AT1G76830, D-CDES, PRA1.B3, AT2G28680, STY2, AT2G04300, CYCT1;3, AT2G44370, AOX1A, AT5G10690, TO2, EXO70E2, RSY3, AT1G45545, AT4G21970, AT3G51980, AT1G24130, HTA8, AT2G33350,
RARE1, AT3G18362, AT4G16580, MES18, UBP1B, sks5, AT3G18020, JR1, AT5G18661, AT1G22800, TOP1BETA, AT4G29390, AT4G35810, AT3G44190, CYCD3;2, AT1G05140, PAB6, CYCB3;1, EXPA16, AT3G56330, AT1G05675, AT5G56420, LCR22, HCC2, GLIP3,
PEX11C, AT1G55210, AT1G63600, P4H13, AT1G29720, ETP1, DRT112, AT1G76590, ASY2, SCL33, AT4G02740, AT3G14395, AT1G15450, SWEET14, AT4G29260, AT3G02200, AT3G21470, HIT1, AT5G51410, ARF8, AT3G17530, NF-YC11, EXPA9, AT4G36610, MC4,
AT4G10140, AT1G04501, AT1G67510, AT1G15060, GOS12, AT4G28160, ATB' BETA, AT1G20795, AT5G17980, AT3G62285, AT5G49920, AT3G09580, RPT2b, AT4G22630, LFY, AT1G68400, AT4G27700, AT2G47200, AT3G47180, AT1G18430, AT3G07300, Phox4, AT3G12840, AT4G39750, SPL9,
AT1G75740, AT1G65820, AT4G17080, AT1G76360, AT3G57780, CLV3, AT1G67410, SLAH2, AT1G72790, RSR4, EXO70H3, AT3G55140, AT5G11330, TPD1, AT5G62280, PAP10, AT1G14930, AT2G26840, AT1G80700, AT5G43390, SVR1, AT5G63740, AT5G36960, ARR4, AT4G18080,
WRKY31, AT1G19310, AT2G20790, AT5G48780, HAT3.1, PIRL1, TAF7, BT5, AT5G38010, AT5G10700, ALKBH2, AT4G02360, AT4G01865, NRPB7, AT3G63360, AT3G45490, AT4G15740, IDH-V, AT3G47830, AT3G50895, WAG2, AT1G03250, AT3G25660, AT1G56080, AT1G31790,
PSAH2, BGLU33, AT5G19940, EMB2766, SPPL5, AT1G21420, ERF2, AT2G15000, AT4G26910, AT1G75170, ILR1, EXPA12, EMB3012, AT2G04845, AT4G28140, AT5G62200, AT1G65481, AT1G69610, AT1G12211, AT3G15960, GAD, AT1G49230, AT4G21620, AT3G25870, AT3G59630,
AT1G21550, GH9B7, ACR7, ICK3, ATFP8, AT5G18470, AT5G43770, GLC, AT1G68570, AT5G11810, RPS5, SUS6, VIM1, AT1G07870, AT1G62780, AT1G16270, UGT78D1, AT3G44370, AT1G17540, AT1G19115, AT5G08695, AT1G75730, CAMBP25, CYP94D1, AT3G28500,
TBL27, SKS2, MYB97, AT1G31935, POR C, AT4G23432, AT1G06630, AT5G22490, TEJ, AT1G19000, AT1G20950, AT3G22970, AT5G57535, AT1G55830, AT2G26470, AT5G49130, CSY1, AT5G49470, NAMT1, AT2G26865, AT2G29654, AT1G27470, AT5G40250, AT2G23020, TET9,
AT2G35738, AT4G17410, AGL66, AT1G54230, UMAMIT32, GSTU26, AT1G26470, NUDT16, BBM, AT3G12410, IMPA-7, AT1G61260, AT4G39870, AT2G16790, BAG2, AT1G48180, AT5G11230, AT3G19895, AT1G77260, AT1G05805, AT1G77765, AT3G57750, HB-8, ROPGEF9, KEA2,
AT2G30940, NF-YB13, PPC2, AT3G58450, BGLU7, WAG1, RLP57, AT5G60010, AT2G39490, AT2G33847, AT4G36270, BBX13, AT1G54220, LSH8, AT2G42130, AT5G01732, AT5G66010, AT5G10710, AT5G09270, AT5G19760, PIRL6, AT1G52930, AT2G01990, PIRL8, AT1G68390,
NF-YA2, AT1G11950, FBP, AT2G36290, AT5G08760, KCS19, AT4G40011, SDR2, DND1, AT3G04010, GG1, TAF4B, AT3G59850, AGD6, AT1G16260, AT5G45060, AT2G30310, MEF19, AT2G37035, AT3G19550, AT3G46630, AT4G30660, AT5G26220, MOM, AT5G65660,
AT5G19970, GCP2, AT4G19130, GDU1, PI4K GAMMA 4, GR, AT1G30730, LYK5, AT1G80450, AT1G04680, AT5G33439, AT2G38510, Y14, AT3G17780, EXL4, AT4G16560, ATSDI1, AK-HSDH II, AT5G10580, AT1G20520, BHLH101, AT4G26795, SECE1, AT5G35732, AT2G01220,
ATLP-1, TES, GSTF9, AT3G01580, AT1G09575, AT4G30540, AT2G33280, AT2G05753, AT5G11010, HSK, AT3G49630, PHS1, ABCG22, PUM11, MEE39, AT3G13433, NAT7, AT1G73440, AT4G32360, AT1G23580, AT5G18950, RPL10B, AT3G06520, AT3G57700, AT2G01800,
MAP1D, GRF9, AT5G38820, WRKY4, MEE3, RBP47C, AT4G30570, PERK14, AT2G35450, AT4G17580, AT2G21520, AT5G16810, AT1G20040, AT5G19930, AT1G47497, AT3G09450, AT4G34950, AT3G11740, AT5G61170, AtSPO22, AT5G09380, AT2G04370, AT4G19970, AT4G14820, AT1G35550,
AT2G47844, AT3G10460, AT1G62490, RPA70D, AT3G46310, AT5G46070, AT2G28540, ALMT1, AT1G27060, AT4G03490, ASML2, AT3G52440, AT2G43450, AT1G53815, AT5G26700, PKS4, AT2G27320, AT1G60420, STP6, AT5G27220, AT3G15055, AT1G67910, PSAO, AT1G54280, AT1G28640,
GSTF6, AT4G29400, RL3, AT4G21300, AGP41, AT4G15670, AT4G37220, AT3G20610, AT3G26010, MBP2, AT2G45610, GSTT2, SK 11, AT3G46540, AT1G05030, AT3G09870, AT5G52050, AT2G30630, TIP, AT1G51410, RBP47C', PBRP, GLX2-5, AT5G17190, AT1G07480,
NINJA, AT1G49520, RAD50, AT1G75580, PRA1.E, AT5G22150, LUL2, AT5G41280, AT4G31740, UGT76C2, AT1G06120, AT4G26680, AT1G01910, AT1G66820, AT1G76600, BAG7, AT4G17020, AT3G61700, AT1G72490, AT5G60460, HSFA7A, AT2G44304, AT3G12880, SPPA, AT3G62280,
AT3G61610, AT1G07500, AT3G21120, MAPKKK21, TPK4, NAGS1, AT4G19220, GLTP3, AT2G46915, PGSIP6, AT4G22513, MYC2, AT1G21530, AT5G22140, RGTA2, RUG2, AT5G10020, RPS4, AT4G32430, CRK33, AT4G17940, RAC3, CHX26, AT4G25290, AT5G55855,
GLX2-4, AT1G61360, LCR12, AT4G22650, AT1G28630, AT1G60505, PUP17, AT5G22280, AT2G19680, AT3G47020, AT3G21940, AT4G14250, AT1G23440, AT3G49210, AT2G16595, PDCB1, AT4G18650, GSTU6, TRM13, AT5G54062, AT1G67700, HDG3, AT1G54650, CCT, AT4G14251,
AT5G03668, AT3G24517, RABH1a, AT5G65340, AT1G33490, AT2G41810, AT3G50160, AT1G50510, AT2G34990, AT3G08840, AT3G61690, AT5G24130, AT5G61140, WOX2, LBD2, AT5G01365, PUP5, SYTB, AT1G15825, AT4G25160, TSC10B, AT2G34355, AT5G27730, AT3G22072, AT4G14520,
GDPD2, AT1G05780, GH3.3, AT2G42320, CYP706A2, PUT1, CFM3B, PRMT1A, AT2G15345, SKS6, MIM, AT1G47980, AT5G20190, AT1G34160, SHA, GPX7, AT1G36060, NIC2, CBL, AT2G04850, AT3G02700, AT5G06755, AT3G09340, AT4G26960, OCT1,
AT1G63770, AT2G36690, MPPalpha, AT1G27750, AT5G58790, NRAMP6, FAR8, AT3G11770, NHX8, AT2G01740, TPR2, AT1G52530, ftsh7, TAF6B, AT5G51950, AT4G22620, MDH, AT3G19274, AT5G09720, AT3G58440, DOF6, AT5G10120, AT3G12420, AT4G10650, ACR8,
AT3G21610, THIC, RS31, SKL2, ty2, ATCHX7, AT3G62930, DREB19, PGGT-I, AT2G37320, AT1G64065, AT1G74070, AT3G53990, AT2G39500, AT3G17520, WNK2, PBS2, AT2G37780, RD20, MES6, AT1G21340, XTH25, AT4G39040, AT3G13335, AT5G02640,
MEB1, AT1G14820, AT4G27980, AT1G77640, AT3G11450, AT5G66960, AT4G22505, AT4G16748, AT1G27752, AT5G09430, MOR1, AT2G32220, AT1G49150, AT2G47850, AT4G36090, A/N-InvB, AT4G18250, AT1G23205, PRK4, CAX1, LEA, AT1G65560, LHCB6, PLT2, AT3G47341,
AT1G23140, ZAC, AGL87, KCS2, AT7SL-1, AT3G09970, CYCD1;1, AT3G48298, AT1G80990, ACA7, AT5G21960, AT3G04330, AT4G37550, AT2G46150, ASN1, AT1G51810, AT2G23171, AT5G51960, EEL, AT4G40050, AT2G19850, AT2G47890, AT4G15075, AT2G43300, AT3G62890,
HYD1, AT5G57170, LOX5, HA11, CAX4, AT3G61010, AT3G53470, AT1G16040, ABCG37, AT5G25550, AT4G19430, ARF9, PRA1.B2, CNGC15, AT4G15470, FRI, AT5G22840, MIR850, AT3G13432, AT3G04170, AT1G32172, AT3G45690, AT5G10980, APG1, PAP23,
MIRO2, AT3G06690, AT5G45920, HSF3, AT5G52070, AT1G45230, AGO1, SEC61 BETA, AT5G36160, MES19, AT3G60110, AT3G04854, AT5G05800, CHX27, AT3G20220, AT1G68845, AT1G63100, AT3G24030, AT1G80500, AT2G31990, AT5G09300, AT3G56870, WRKY22, AT2G25730, AT2G16800,
SMC6A, AT4G39300, AT2G20950, SS3, AT1G21560, AT3G56320, AT4G17370, CDKD1;1, AT5G13970, AT1G23150, SOM, CPL3, AT2G40400, ACL, AT3G45620, AT1G71410, AT5G62900, AT1G55630, MIR162b, AT2G45860, AT1G06645, AT2G42750, AT1G01500, SLK2, AT3G15890,
AT5G26690, AT1G60320, AT1G73860, AT5G01870, AT1G10020, RP1, AT4G33945, AT3G18180, AT1G48315, UCP3, GID1C, AT2G26135, AT3G01085, AT5G51980, AT1G15415, AT2G01023, GRF11, SDN1, CYP78A10, AT3G09505, PUR7, RALFL19, AT1G15240, XTH31, AT5G22320,
AT1G74780, THO5, AT1G11360, MC6, AT4G15660, BRG2, AT5G11340, CLPP6, AT3G48860, AT4G29240, AT3G18530, HXK2, SUT4, AT5G09700, AT3G59890, AT1G48960, AT2G41231, AT5G46600, AT3G47400, AT2G20930, AT5G59330, AT1G24350, AT2G38390, AT2G43860, MEF20,
AT2G27680, EER4, AT4G18692, AT3G15040, AT5G01050, AT2G47830, AT4G05360, AT3G15604, AT2G07000, AT3G20460, AT3G51990, WRNEXO, EXL7, E1 ALPHA, AT1G10980, AT1G78400, AT4G32380, AT3G13224, AT1G77800, AT2G36940, AT1G31335, AT1G33840, AT3G55570, AT3G18800, AT4G29000,
BTR1L, AT2G47820, AT5G43660, AT2G43470, AT2G42955, VAB1, AT1G23149, RS40, AT1G73950, AT1G49140, AT4G09430, HAT9, AT3G44430, MTM2, AT4G24840, RPS10, AT5G40810, AT5G26630, AT4G38280, AT4G00030, SPDS2, HCT, CPK18, AT1G76210, AT1G64610,
HDA3, AT5G61090, AT4G21140, AT3G51360, AT4G15070, AT1G56345, AT3G12470, AT1G03830, AT3G07340, GPAT2, AT3G24610, AT5G23330, AT2G38820, AT1G02040, CYP76C2, RAP2.1, AT4G28085, AT1G67920, IAA15, AT2G14700, AT3G41761, AT4G05350, AT5G49900, ATYKT62, AT1G78990,
SIEL, DSPTP1, AT3G54085, WRKY42, RBL10, MYB85, AT1G69550, EMB2423, AT5G46720, TIM8, AT5G51590, AT3G17720, AT5G45180, UBP14, AT5G54067, EXPA7, NAC061, SOT18, AT5G66650, SQS1, AT2G22590, CPI1, VAL3, AT3G57540, AT5G20950,
NUDT22, AT1G53635, AT4G26800, CCX4, AT2G41790, ALD1, BRCC36A, cPT5, AT5G67050, AT1G11780, MAC5C, ZW18, AT5G42120, AT1G15830, AT1G64500, SUVH1, AT1G11040, SKIP6, GLB1, AT3G24700, AT5G05830, VPS37-1, AT3G09960, AT5G59250, AT5G57410,
AT4G11870, AT5G47660, EMB1674, AT3G62820, FAC19, AT1G56020, GSTU3, AGL42, CCR2, AT3G49601, AT2G44030, AT1G54355, AT2G36295, AT3G21460, AT5G62570, AT5G56480, AT3G57770, AT5G54040, AT4G33060, AT1G16500, NADP-ME1, ATOEP16-4, AT1G69760, PEPKR1, AT1G03022,
AT1G56320, AT1G71420, AT2G36730, AT2G32850, AT3G15860, AT2G42270, AT5G18850, EMB175, AIG2L, AT1G19370, AT5G65380, AT4G22160, AT1G23500, AT1G74060, AXR4, WRKY72, FIP2, AT3G08810, AT5G45950, AT1G26180, AT4G37860, AT2G26920, AT1G59960, AT1G05510, AT5G61560,
AT5G42700, AT1G02020, AT4G10130, UBP1A, RALFL28, AT1G77270, AT5G55960, AT5G37870, emb1381, AT4G25870, AP1, AT5G55135, AT1G63410, ATM, UGT74F2, DiT2.2, AT5G04440, AT2G22345, YUC11, AT5G29560, AT2G44020, AT5G18360, DAD1, AT1G73550, KMS1,
AT3G46070, AT2G13350, PWP2, AT3G46340, 3xHMG-box1, AT1G01920, AT4G11876, AT2G31810, ARI14, EMB3143, KASI, AT5G04160, AT4G10000, AT2G28710, AT3G15870, AT1G76580, AT3G52860, AT5G16210, AT3G49550, ABCB21, AT5G11640, APL3, ABCA3, AT1G50732, PHT1;3,
PHE1, TMAC2, AT5G54020, AT2G04380, AT5G61890, AT3G17152, DCL1, AT4G33560, AT1G65220, HVA22K, AT5G24390, NOP10, AT5G02850, STN7, MYB120, AT1G13810, ATSAC1B, AT5G15810, GRF8, AT3G19680, AT2G20921, AT3G60238, AT3G48980, AT3G22520, AT4G31310,
GH9B13, CDT1, AT5G01590, AT2G02148, AT3G29050, NdhN, MIR447a, AT4G01897, NDT2, SRS2, AT4G40042, HSP1, PRP39, AT1G12120, WIP1, HLECRK, AT1G56150, AT5G53260, AT1G50440, MYB80, HOS15, AT1G24530, AT1G56045, AT3G02890, AT1G59950,
AT2G24440, GH9A3, AT3G13223, AT5G07650, BIM3, AT1G68180, ORC6, VPS9B, MPK6, AT3G47010, AGT2, GulLO1, SKIP16, AT3G56408, AT1G61660, AT1G32290, HPL1, AT5G26810, AT5G47070, ROXY1, AOS, AT1G05790, ATS1, MAPKKK19, AT3G29760,
AT4G31350, AT2G04740, ERF4, AT1G50020, TPR14, PBC2, SDG11, AT5G38910, EYA, AT3G05250, AT4G29580, ABCG7, AT4G36790, AT3G03960, AT5G03310, AHL22, AT3G29635, AT2G03660, AT2G42150, FLU, AT1G76980, UVI4, AT2G01422, TPR9, AT1G78910,
AT3G20180, CPT, AT3G06710, ARAD1, AT3G22968, AT2G28660, AT2G18740, AT1G66850, ROPGEF14, AT1G51670, AT3G04500, APEM9, NDT1, AT3G05270, AT1G74770, AT1G51250, AT4G01310, OLEO4, AT4G22350, CKX3, PR4, LCV1, AT3G09585, RLP48, AT1G07680,
AT2G14520, RLP32, AT1G31080, AT2G47280, AT3G01450, PPOX, AT4G28915, AT2G23790, AT5G05050, GulLO4, AT1G03020, CYP705A4, AT5G60553, AT1G19397, AT3G28200, AT1G69460, AT1G15230, AT3G17770, AT3G11385, AT4G19390, KEA6, AT1G04770, AT3G45638, AT4G39745, AT5G13980,
AT1G12938, AT1G64490, AT5G09390, OXS2, AT3G12180, ZFP11, AT1G56350, AT4G37895, PTF1, AT4G31360, TEL1, PUM12, AT5G04840, YSL4, AT3G49410, AT3G27050, AT3G18190, RPP4, CHR18, AT5G02060, AT3G46300, AKR4C10, CRR21, RAPTOR1, AT3G57980,
AT5G18740, AT5G18475, AT5G55180, NF-YB12, AT3G50690, AT3G07260, RCK, AT4G26095, MKK10, SCAMP2, AT4G26675, GPCR, AT5G57000, HA4, AT1G03320, AT3G04020, AT2G44400, HB-7, AT5G01720, HVT1, AT5G24593, MIR408, AT1G65483, AT1G68710, AT5G61470,
GRP16, AT2G21720, AT1G71280, RALFL2, AT1G73980, AT5G07400, AT1G23960, AT5G39470, ABCB3, AT1G26090, MPK3, AT4G28800, YUC8, RRS1, AT2G41410, AT5G53820, AT2G31345, AT3G23420, AT5G51890, AT5G17560, AT5G52740, AT2G22320, PYL7, AT3G06455, CYCD5;1,
MAKR1, AT2G38350, HCC1, AT2G39420, AT1G73350, IPT1, AT4G14230, MIR169h, RTFL11, AT3G18360, NTMC2T2.1, AT1G01305, AT1G70100, AT1G15970, EXPA6, RHL41, AT3G07710, AT3G49668, AT1G58420, AT5G48650, AT2G45870, AT5G59970, CaS, tny, AT5G01542,
AT1G06650, MIR858a, AT5G23700, ABCI14, PLP3b, OPT6, TTR1, PGSIP7, AT5G24210, RBP45A, TK1b, B70, VND1, TIM23-3, AT5G66005, AT1G19290, AT4G22485, RD26, PUM9, AT5G08520, AT5G18730, AT4G23760, AT5G67350, AT5G05370, AT1G06270,
AT5G63220, AT3G10610, NHX1, AT4G22635, RLM1, AT3G57460

Regulon: SPL5 binding targets
Family: SBP
Product: squamosa promoter binding protein-like 5
GEO sample: GSM1925637
